Organism: Mus musculus
Source: Mouse Genome Informatics, Mammalian Phenotype annotations of single-gene genotypes

Genes whose perturbation gives this phenotype (20):
- Bdnf (brain derived neurotrophic factor): Bdnf<tm1Gdy>/Bdnf<tm1Gdy> PMID:7746324; Bdnf<tm1Jae>/Bdnf<tm1Jae> PMID:8139657; Bdnf<tm1Par>/Bdnf<tm1Par> PMID:10681461
- Dlx5 (distal-less homeobox 5): Dlx5<tm1Jlr>/Dlx5<tm1Jlr> PMID:10433912
- Efnb2 (ephrin B2): Efnb2<tm2Sor>/Efnb2<tm2Sor> PMID:17223098
- Gata3 (GATA binding protein 3): Gata3<tm1Gsv>/Gata3<tm1Gsv> PMID:34383890
- Kifbp (kinesin family binding protein): Kifbp<tm1a(KOMP)Wtsi>/Kifbp<tm1a(KOMP)Wtsi>
- Mecom (MDS1 and EVI1 complex locus): Mecom<tm1Mmor>/Mecom<tm1Mmor> PMID:9256345
- Meis2 (Meis homeobox 2): Meis2<tm1.2Zkoz>/Meis2<tm1.2Zkoz> PMID:26545946
- Morc2a (microrchidia 2A): Morc2a<em1(IMPC)Wtsi>/Morc2a<em1(IMPC)Wtsi>
- Mycn (Mycn proto-oncogene, bHLH transcription factor): Mycn<tm1Fwa>/Mycn<tm1Fwa> PMID:1459450; Mycn<tm1Par>/Mycn<tm1Par> PMID:1459449
- Nedd4 (neural precursor cell expressed, developmentally down-regulated 4): Nedd4<Gt(XA209)Byg>/Nedd4<Gt(XA209)Byg> PMID:24080509
- Ntf3 (neurotrophin 3): Ntf3<tm1Jae>/Ntf3<tm1Jae> PMID:7514502; Ntf3<tm1Lfr>/Ntf3<tm1Lfr> PMID:8208292; Ntf3<tm1Par>/Ntf3<tm1Par> PMID:10681461; 2 more
- Ntrk1 (neurotrophic tyrosine kinase, receptor, type 1): Ntrk1<tm1Bbd>/Ntrk1<tm1Bbd> PMID:8145823
- Ntrk2 (neurotrophic tyrosine kinase, receptor, type 2): Ntrk2<tm1Bbd>/Ntrk2<tm1Bbd> PMID:8402890; Ntrk2<tm1Lfp>/Ntrk2<tm1Lfp> PMID:12654337; Ntrk2<tm1Bbd>/Ntrk2<tm1Bbd> PMID:12654337
- Ntrk3 (neurotrophic tyrosine kinase, receptor, type 3): Ntrk3<tm1Par>/Ntrk3<tm1Par> PMID:9405689
- Phox2a (paired-like homeobox 2a): Phox2a<tm1.1Sgu>/Phox2a<tm1.1Sgu> PMID:10882479
- Phox2b (paired-like homeobox 2b): Phox2b<tm1(Phox2a)Mist>/Phox2b<tm1(Phox2a)Mist> PMID:16319924
- Pou4f1 (POU domain, class 4, transcription factor 1): Pou4f1<tm1Nat>/Pou4f1<tm1Nat> PMID:10357931; Pou4f1<tm1Rsd>/Pou4f1<tm1Rsd> PMID:8955272
- Prdm12 (PR domain containing 12): Prdm12<tm1Ejbd>/Prdm12<tm1Ejbd> PMID:30917309
- Tcof1 (treacle ribosome biogenesis factor 1): Tcof1<tm1Mjd>/Tcof1<+> PMID:10888597
- Tfap2a (transcription factor AP-2, alpha): Tfap2a<tm1Will>/Tfap2a<tm1Will> PMID:8622766; Tfap2a<tm1Jae>/Tfap2a<tm1Jae> PMID:8622765

Phenotype: small trigeminal ganglion
reduced size of the trigeminal ganglion
Identifier: MP:0001093
Synonyms: decreased trigeminal ganglion size; small cranial ganglion V; small Gasserian ganglion; small semi-lunar ganglion; small semilunar ganglion; small trigeminal ganglia
Parent terms: is a abnormal trigeminal ganglion morphology
